Disease: ankylosing spondylitis 1
Species: Xenopus tropicalis
Database: Alliance of Genome Resources disease annotations
Description: A ankylosing spondylitis that has material basis in variation in the HLA-B27 allele on chromosome 6p21.3.
Identifier: DOID:0080603
Synonyms: SPDA1
Parent terms: is a ankylosing spondylitis
Evidence codes: IEA electronic annotation

Associated genes (3):
- mhc1-uaa (major histocompatibility complex, class I, UA alpha chain): implicated via orthology, IEA based on HLA-B (Hsa)
- mhc1-uca (major histocompatibility complex, class 1, UC alpha chain): implicated via orthology, IEA based on HLA-B (Hsa)
- b2m (beta-2-microglobulin): implicated via orthology, IEA based on B2M (Hsa)
